microRNA set: regulation of ribonuclease activity
Species: Mus musculus
Database: miEAA, miRPathDB GO Biological process mature

microRNAs (3):
mmu-miR-206-3p, mmu-miR-222-3p, mmu-miR-1a-3p
